positive regulation of protein kinase activity (GO:0045860)
Caenorhabditis elegans, WormEnrichr library GO Biological Process 2018

Set type: genes annotated to a Gene Ontology biological process

Genes (34):
- cst-1 (Serine/threonine-protein kinase cst-1 37kDa subunit)
- sek-5 (mitogen-activated protein kinase kinase)
- gck-3 (Germinal center kinase 3)
- icp-1 (Inner centromere protein ARK-binding domain-containing protein)
- mkk-4 (MAP kinase kinase mkk-4)
- pak-2 (Serine/threonine-protein kinase pak-2)
- sek-1 (Dual specificity mitogen-activated protein kinase kinase sek-1)
- atg-13 (Autophagy-related protein 13 homolog)
- ckk-1 (Calcium/calmodulin-dependent protein kinase kinase)
- kin-18 (Serine/threonine-protein kinase SULU)
- mig-15 (Serine/threonine-protein kinase mig-15)
- flr-4 (Serine/threonine-protein kinase flr-4)
- sek-6 (mitogen-activated protein kinase kinase)
- daf-15 (Raptor N-terminal CASPase-like domain-containing protein)
- tlk-1 (Protein kinase domain-containing protein;Serine/threonine-protein kinase tousled-like 1)
- C01C4.3 (Protein kinase domain-containing protein;Putative serine/threonine-protein kinase C01C4.3)
- sek-4 (mitogen-activated protein kinase kinase)
- cdk-1 (Cyclin-dependent kinase 1)
- jkk-1 (Dual specificity mitogen-activated protein kinase kinase jkk-1)
- tap-1 (TGF-beta-activated kinase 1 and MAP3K7-binding protein 1)
- strd-1 (STE20-related kinase adapter protein strd-1)
- gck-4 (Protein kinase domain-containing protein)
- cst-2 (Serine/threonine-protein kinase cst-1)
- mtk-1 (Protein kinase domain-containing protein)
- gck-2 (Mitogen-activated protein kinase kinase kinase kinase)
- pak-1 (Serine/threonine-protein kinase pak-1)
- sek-3 (mitogen-activated protein kinase kinase)
- mes-1 (Protein mes-1)
- gck-1 (Germinal center kinase 1;non-specific serine/threonine protein kinase)
- max-2 (Serine/threonine-protein kinase max-2;non-specific serine/threonine protein kinase)
- B0198.3 (Protein kinase domain-containing protein)
- mek-2 (Dual specificity mitogen-activated protein kinase kinase mek-2)
- wrm-1 (Armadillo repeat-containing protein wrm-1)
- mek-1 (Dual specificity mitogen-activated protein kinase kinase mek-1)
